Organism: Schizosaccharomyces pombe
Source: PomBase single-locus phenotype annotations

Genes whose perturbation gives this phenotype (1):
- wos2 (p23 chaperone protein wos2): wos2+ (wild_type, Overexpression, Flow cytometry data) PMID:10581266

Further genes annotated to more specific terms (25):
abp2, ade6, alp21, bgs1, cdc14, cdc18, cut8, dss1, eso1, liz1, mal3, mpg1, noc3, orc4, pab1, pop1, rad54, rad55, res1, rho1, rpn12, rum1, shy1, spp2, tel2

Phenotype: DNA content increased
A cell phenotype in which the total amount of DNA in a cell is greater than normal.
Identifier: FYPO:0002729
Synonyms: increased DNA content; increased DNA level
Parent terms: is a increased level of substance in cell; is a altered DNA level
Child terms with annotated genes: DNA content increased during vegetative growth (24); mononucleate cell with increased DNA content during stationary phase (1)
